Organism: Rattus norvegicus
Source: Gene Ontology annotations
Aspect: molecular function
Evidence codes: ISO sequence orthology

Genes annotated directly (1):
- Ep300 (EP300 lysine acetyltransferase): enables, ISO

GO term: histone crotonyltransferase activity
Catalysis of the reaction: crotonyl-CoA + histone = CoA + crotonyl-histone.
Identifier: GO:0140068
Parent terms: is a peptide crotonyltransferase activity; is a histone modifying activity
